Relations of Homo sapiens DHPS in curated interaction databases, through Pathway Commons

DHPS interacts with AAMP (BioGRID) [PMID 22863883]; ACTR2 (BioGRID) [PMID 22863883]; ACTR3 (BioGRID) [PMID 34079125]; AHCY (IntAct) [PMID 28877994]; ANAPC2 (BioGRID) [PMID 34079125]; ANKMY2 (BioGRID) [PMID 22863883]; ANP32B (BioGRID) [PMID 22863883]; ARF6 (IntAct/BioGRID) [PMID 17353931]; ARHGAP15 (IntAct/BioGRID) [PMID 28514442, 33961781]; ARIH1 (BioGRID) [PMID 22863883]; ARPC1B (BioGRID) [PMID 22863883]; ASXL2 (BioGRID) [PMID 36180891]; ATG16L1 (BioGRID) [PMID 37689310]; BRCA1 (BioGRID) [PMID 25184681, 34591612]; BYSL (IntAct/BioGRID) [PMID 26186194, 28514442, 33961781]; CCHCR1 (BioGRID) [PMID 33961781]; CDK17 (IntAct/BioGRID) [PMID 26186194, 28514442]; CFAP46 (IntAct/BioGRID) [PMID 28514442]; COPS9 (BioGRID) [PMID 33961781]; CTPS2 (BioGRID) [PMID 22863883]; CTTN (IntAct) [PMID 28877994]; CUL3 (BioGRID) [PMID 35563538]; DLX1 (BioGRID) [PMID 33961781]; DNAAF11 (IntAct/BioGRID) [PMID 28514442]; DPP8 (BioGRID) [PMID 22863883].
DHPS interacts with DRG2 (BioGRID) [PMID 33957083]; DUSP19 (BioGRID) [PMID 27432908]; DUSP28 (BioGRID) [PMID 27432908]; E2F4 (BIND) [PMID 11799066]; EIF5A (IntAct/BioGRID/HPRD) [PMID 12788913, 25416956, 32296183]; EIF5A2 (IntAct/BioGRID) [PMID 16189514, 25416956, 32296183, 33961781]; EPS8L1 (BioGRID) [PMID 33961781]; EXOSC2 (IntAct/BioGRID) [PMID 27173435]; EXOSC4 (IntAct/BioGRID) [PMID 27173435]; EXOSC7 (IntAct/BioGRID) [PMID 27173435]; FAM133A (BioGRID) [PMID 33961781]; FBXO32 (BioGRID) [PMID 33462405]; HNRNPF (BioGRID) [PMID 22863883]; HSF1 (BioGRID) [PMID 22863883]; KAT6A (BioGRID) [PMID 36180891]; KCNAB3 (IntAct/BioGRID) [PMID 26186194, 28514442]; KCNN4 (BioGRID) [PMID 33961781]; LGR5 (BioGRID) [PMID 33961781]; LINC02872 (BioGRID) [PMID 33961781]; LNX1 (IntAct/BioGRID) [PMID 32296183]; MAPK1 (IntAct/BioGRID) [PMID 31980649, 33961781, 34591642, 36736316]; MAPK3 (IntAct/BioGRID) [PMID 23602568, 24722188, 25852190, 26496610, 31980649, 32296183 and 2 more]; MEOX2 (BioGRID) [PMID 32296183]; NAPA (IntAct) [PMID 28877994]; NAPG (IntAct) [PMID 28877994].
DHPS interacts with NHSL3 (BioGRID) [PMID 33961781]; NIF3L1 (IntAct/BioGRID) [PMID 16189514, 19060904]; NTAQ1 (IntAct/BioGRID) [PMID 25416956]; NUDT18 (IntAct/BioGRID/HPRD) [PMID 16189514, 19060904]; PADI6 (BioGRID) [PMID 33961781]; PAX6 (IntAct/BioGRID) [PMID 32296183]; PGRMC2 (HPRD) [PMID 16189514]; PHGDH (IntAct) [PMID 28877994]; PLA2G4A (BioGRID) [PMID 35831314]; PLCD3 (BioGRID) [PMID 33961781]; PLEKHA7 (IntAct) [PMID 28877994]; PLIN3 (BioGRID) [PMID 22863883]; PPP2R5D (BioGRID) [PMID 22863883]; PROSER2 (IntAct/BioGRID) [PMID 28514442]; PRTN3 (BioGRID) [PMID 33961781]; PTPDC1 (BioGRID) [PMID 27432908]; PTPN23 (BioGRID) [PMID 34761192]; PTPN7 (IntAct/BioGRID) [PMID 27880917, 28675297]; PTPRH (IntAct/BioGRID) [PMID 25416956]; PTPRR (IntAct/BioGRID) [PMID 27432908, 27880917]; RAB27B (IntAct/BioGRID) [PMID 25416956, 32296183]; RBP1 (IntAct/BioGRID) [PMID 32296183]; RECQL4 (BioGRID) [PMID 29229926]; REL (IntAct/BioGRID) [PMID 25416956, 32296183]; RPA3 (BioGRID) [PMID 22863883].
DHPS interacts with RPL9 (IntAct/BioGRID/HPRD) [PMID 16189514, 25416956, 28514442, 32296183, 33961781]; RPL9P7 (IntAct/BioGRID/HPRD) [PMID 16189514, 25416956, 28514442, 32296183, 33961781]; RPL9P8 (IntAct/BioGRID/HPRD) [PMID 16189514, 25416956, 28514442, 32296183, 33961781]; RPN1 (IntAct) [PMID 28877994]; RPRD1B (IntAct) [PMID 28877994]; RPSA (IntAct) [PMID 28877994]; RRBP1 (IntAct) [PMID 28877994]; RSPRY1 (IntAct) [PMID 28877994]; SAE1 (BioGRID) [PMID 22863883]; SAFB (IntAct) [PMID 28877994]; SAFB2 (IntAct/BioGRID) [PMID 28514442, 33961781]; SDC3 (BioGRID) [PMID 25416956]; SDC4 (IntAct) [PMID 28877994]; SEC13 (IntAct) [PMID 28877994]; SEC23A (IntAct) [PMID 28877994]; SEC23B (IntAct) [PMID 28877994]; SEC24C (IntAct) [PMID 28877994]; SEH1L (IntAct) [PMID 28877994]; SEMA7A (IntAct) [PMID 28877994]; SEPHS1 (IntAct) [PMID 28877994]; SEPTIN2 (IntAct) [PMID 28877994]; SEPTIN7 (IntAct) [PMID 28877994]; SERPINH1 (IntAct) [PMID 28877994]; SET (IntAct) [PMID 28877994]; SETD1A (IntAct) [PMID 28877994].
DHPS interacts with SF1 (IntAct) [PMID 28877994]; SFPQ (IntAct/BioGRID) [PMID 28514442, 28877994, 33961781]; SGF29 (IntAct) [PMID 28877994]; SGTA (IntAct) [PMID 28877994]; SH3GL1 (IntAct) [PMID 28877994]; SH3KBP1 (IntAct) [PMID 28877994]; SHKBP1 (IntAct) [PMID 28877994]; SIPA1L3 (IntAct) [PMID 28877994]; SLBP (IntAct) [PMID 28877994]; SMN1 (IntAct) [PMID 28877994]; SMN2 (IntAct) [PMID 28877994]; SMTN (IntAct) [PMID 28877994]; SNRNP70 (IntAct) [PMID 28877994]; SNW1 (IntAct) [PMID 28877994]; SNX9 (IntAct) [PMID 28877994]; SORBS1 (IntAct) [PMID 28877994]; SORBS2 (IntAct) [PMID 28877994]; SP110 (BioGRID) [PMID 31753913]; SPANXN4 (BioGRID) [PMID 33961781]; SPATA24 (IntAct/BioGRID) [PMID 28514442]; SPHK1 (IntAct/BioGRID) [PMID 26186194, 28514442]; SPINT1 (IntAct) [PMID 28877994]; SPTAN1 (IntAct) [PMID 28877994]; SPTBN1 (IntAct) [PMID 28877994]; SQSTM1 (IntAct) [PMID 28877994].
DHPS interacts with SRC (IntAct) [PMID 28877994]; SRP9 (BioGRID) [PMID 22863883]; SRRM2 (IntAct/BioGRID) [PMID 16159877, 28877994]; SRRT (IntAct) [PMID 28877994]; SRSF2 (BioGRID) [PMID 33961781]; SSR1 (IntAct) [PMID 28877994]; STOML2 (IntAct) [PMID 28877994]; STON2 (IntAct) [PMID 28877994]; SURF2 (BioGRID) [PMID 22863883]; SUSD4 (IntAct/BioGRID) [PMID 26186194, 28514442, 33961781]; TAFA3 (IntAct/BioGRID) [PMID 28514442, 33961781]; TGFB1 (BioGRID) [PMID 27684187]; TIRAP (IntAct/BioGRID) [PMID 26186194, 28514442, 33961781]; TLE3 (BioGRID) [PMID 37689310]; TRAV20 (BioGRID) [PMID 33961781]; TRIM67 (BioGRID) [PMID 36215168]; TUBGCP3 (HPRD) [PMID 16189514]; TULP3 (BioGRID) [PMID 33187986]; UBE2H (IntAct) [PMID 19549727]; VASH1 (IntAct/BioGRID) [PMID 25416956]; VPS33A (BioGRID) [PMID 29778605]; YWHAB (BIND) [PMID 7644510]; YWHAE (BIND) [PMID 7644510]; ZNF138 (IntAct/BioGRID) [PMID 25416956, 32296183]; ZNF276 (BioGRID) [PMID 33961781].
DHPS interacts with ZNF414 (IntAct/BioGRID) [PMID 28514442, 33961781]; ZRANB1 (BioGRID) [PMID 33853758].